GO0032809 neuronal cell body membrane
Homo sapiens, miEAA, miRWalk GO mature

microRNAs (2):
- hsa-miR-128-3p
- hsa-miR-148b-3p
